Organism: Homo sapiens
Source: HGNC gene groups

Members (6):
CASP10 FASLG CASP8 FAS CFLAR FADD

Gene group: Death inducing signaling complex
The death-inducing signaling complex or DISC is a multi-protein complex formed by members of the 'death receptor' family of apoptosis -inducing cellular receptors. A typical example is FasR, which forms the DISC upon trimerization as a result of its ligand ( FasL ) binding. The DISC is composed of the death receptor, FADD, and caspase 8. It transduces a downstream signal cascade resulting in apoptosis.  The Fas ligands, or cytotoxicity-dependent APO-1-associated proteins, physically associate with APO-1 (also known as the Fas receptor, or CD95), a tumor necrosis factor containing a functional death domain. This association leads to the formation of the DISC, thereby inducing apoptosis. The entire process is initiated when the cell registers the presence of CD95L, the cognate ligand for APO-1. Upon binding, the CAP proteins and procaspase-8 (composed of FLICE, MACH, and Mch5) bind to CD95 through death domain and death effector domain interactions. Procaspase-8 activation is thought to occur through a dimerization process with other procaspase-8 molecules, known as an induced proximity model.  The CAP proteins associate only with the oligomerized version of APO-1 when forming the complex. The CAP1 are CAP2 proteins are also known as FADD/MORT1, an adaptor molecule with a death domain. CAP4 is also called FLICE, a cysteine protease with two death effector domains. CAP3 is the prodomain of FLICE generated during proteolytic activation. Once the DISC assembles, it allows APO-1 signaling to occur, which triggers cell death. In order to do this, downstream targets such as FLICE must be activated. In its inactive state, FLICE's two death domains are thought to bind together and prevent its activation. Once APO-1 aggregates within the cytosol, it recruits FADD, CAP3, and FLICE to the receptor, where FLICE is modified into several active subunits, which have the ability to cleave a variety of substrates. This proteolytic activity then results in a cascade of caspase activation, and ultimately cell death. This apoptotic activity is critical for tissue homeostasis and immune function.  APO-1-mediated apoptosis can be inhibited by a variety of factors, including the viral caspase inhibitors CrmA and p35, as well as viral FLICE-inhibitory proteins known as v-FLIPs. When in the presence of APO-1, v-FLIPs preferentially bind and prevent procaspase-8 from being recruited; as such, apoptosis is stalled. Interestingly, humans have a homolog for v-FLIP known as c-FLIP, which occurs in two endogenous forms (c-FLIPL (long) and c-FLIPS (short)). These are similar in structure to procaspase-8, but lack the amino acids necessary for caspase-8 catalytic activity. It is thought that c-FLIP may be involved in modulating the immune system, as c-FLIPS is upregulated upon stimulation of the T cell receptor. Furthermore, as high expression of FLIP is known to promote tumor growth, these inhibitor molecules play a role in cancer proliferation.  The DISC has been implicated as a possible drug development target for various cancers, including leukemia, glioma, and colon cancer. In glioma cells, the effects of TRAIL (tumor necrosis factor-related apoptosis-inducing ligand) have been shown to induce DISC-mediated apoptosis. Specifically, TRAIL works by activating two death receptors, DR4 and DR5; these bind to FADD, which then interacts with caspase-8 to assemble the DISC. Tumor cells show varying sensitivity to TRAIL modulated apoptosis, depending on the presence of the antiapoptotic FLIP proteins. Additionally, studies in leukemia have indicated that the histone deacetylase inhibitor LAQ824 increases apoptosis by decreasing the expression levels of the c-FLIPs. As such, these inhibitors are promising targets for anti-cancer therapy.
Identifier: HGNC group 1342
